# pyrimidine nucleotide biosynthetic process

Organism: Candida parapsilosis CDC317
Source: Gene Ontology annotations
Aspect: biological process
Evidence codes: IEA electronic annotation

The chemical reactions and pathways resulting in the formation of a pyrimidine nucleotide, a compound consisting of nucleoside (a pyrimidine base linked to a deoxyribose or ribose sugar) esterified with a phosphate group at either the 3' or 5'-hydroxyl group of the sugar.

Genes annotated directly (2):
- URA6 (bifunctional uridylate/adenylate kinase): acts upstream of or within, IEA
- URA7 (CTP synthase): acts upstream of or within, IEA

Further genes annotated to more specific terms (6):
URA3 URA1 YNK1 DUT1 RNR1 RNR21

Identifier: GO:0006221
Synonyms: pyrimidine nucleotide anabolism; pyrimidine nucleotide biosynthesis; pyrimidine nucleotide formation; pyrimidine nucleotide synthesis
Parent terms: is a pyrimidine nucleotide metabolic process; is a nucleotide biosynthetic process; is a pyrimidine-containing compound biosynthetic process
Child terms with annotated genes: pyrimidine ribonucleotide biosynthetic process (3); pyrimidine deoxyribonucleotide biosynthetic process (3)
